Organism: Mus musculus
Source: Gene Ontology annotations
Aspect: biological process
Evidence codes: IMP mutant phenotype

Genes annotated directly (4):
- Lipa (lipase A, lysosomal acid type): acts upstream of or within, IMP PMID:24370824
- Tet2 (tet methylcytosine dioxygenase 2): acts upstream of or within, IMP PMID:21803851
- Cul3 (cullin 3): acts upstream of or within, IMP PMID:17339333
- Notch2 (notch 2): acts upstream of or within, IMP PMID:25446530

GO term: liver morphogenesis
The process in which the anatomical structures of the liver are generated and organized.
Identifier: GO:0072576
Parent terms: is a gland morphogenesis; part of liver development
